Stomach - Parietal cells (cell type enriched in tissue)
Homo sapiens, Human Protein Atlas

Genes (154):
ACADM, ACAT1, ACO2, ACSS1, ADA, ADGRD1, AKR7A3, ALAD, ALDH1A1, ALDH4A1, ALDH6A1, ANGPTL3, APOH, ASAH2, ASB11, ATP4A, ATP4B, ATP5F1A, ATP8A1, AUH, BCKDHA, BCKDHB, BMPR1B, C22orf23, CBLIF,
CCBE1, CCKBR, CCNJL, CDH2, CHRNA7, CKB, CKM, CKMT2, CLCNKA, CLIC6, CPA2, CYB5R1, CYFIP2, DBT, DCDC2, DDN, DGLUCY, DNER, DPF3, DUSP19, EDARADD, EEPD1, EIF5A2, ENPP5, ESRRB,
ESRRG, ETNPPL, FAM222A, FGA, FGD4, FNDC10, FNDC5, FRMD1, FZD8, GABRB2, GBGT1, GGA2, GLOD4, GOT1, GPR155, GRAMD1C, GRIA4, GRIP2, GRK1, GUCA1C, GUCA2B, HADHB, HRH2, IDH2, IGFBP2,
KCNE2, KCNJ10, KCNJ13, KCNQ1, KIAA1191, KLHDC8A, KLK11, LIFR, MDH1, ME3, MICALL1, MPC1, MYRIP, NCMAP, NDUFS1, NHERF1, NNT, ODAM, OXCT1, PACSIN1, PAQR5, PBLD, PDHA1, PDHX, PEX7,
PIGN, PNPLA1, PPARGC1A, PTPN4, PXMP2, RAB11FIP2, RANBP3L, RAP1GAP, RAP1GAP2, RAPGEF4, RP1, RPRM, SCPEP1, SERPINA4, SERPINA5, SH3GL2, SIGLEC11, SIK2, SLC16A7, SLC25A4, SLC26A7, SLC26A9, SLC2A12, SLC4A2, SLC60A1,
SLC9A3, SMIM11, SMIM38, SMYD2, SOWAHD, STX12, SUCLG2, SUSD4, SYT13, TBC1D14, TBC1D9, TFR2, THAP10, TM7SF2, TMEM116, TMEM161B, TMEM171, TMEM86B, TPD52L1, TRIM50, TRIM73, TRIM74, TUBA3C, UBE2QL1, UNC5A,
WIPF3, WNK4, ZFYVE28, ZNF57
